# mmu-miR-1894-3p

Organism: Mus musculus
Source: DIANA-TarBase v9

Targets supported by HITS-CLIP (2):
Kif5b, Zbtb20
